Organism: Drosophila melanogaster
Source: Gene Ontology annotations
Aspect: molecular function
Evidence codes: IBA biological aspect of ancestor

Genes annotated directly (1):
- CG11180 (uncharacterized protein): enables, IBA

GO term: telomerase inhibitor activity
Binds to and stops, prevents or reduces the activity of telomerase.
Identifier: GO:0010521
Parent terms: is a enzyme inhibitor activity
